Organism: Homo sapiens
Source: Enrichr library Virus-Host PPI P-HIPSTer 2020
Set type: human proteins that interact, or are predicted to interact, with a virus or viral protein
Resource: http://phipster.org/

Genes (35):
FN1, SQSTM1, UIMC1, TRIM28, PSMD4, EPS15, HGS, GRB2, UBC, SFN, YWHAB, SRC, MAP3K1, MYH9, MSN, YWHAQ, YWHAG, YWHAH, YWHAE, ATM, LILRB1, ATXN3, ELAVL1, SUMO2, EZR,
RAD23B, STAT1, STAT3, NUDT1, TP53, SUMO1, UBD, VARS1, BRCA1, YWHAZ

Set: Horsepox virus HSPV115 (Nudix hydrolase)
